Organism: Mus musculus
Source: TFLink, small- and large-scale evidence (part 2 of 4)

Targets, continued:
E2f8, E4f1, Eaf1, Eaf2, Eapp, Ear14, Ears2, Ebag9, Ebf1, Ebi3, Ebna1bp2, Ebp, Ebpl, Ecd, Ece1, Ece2, Ecel1, Ech1, Echdc1, Echdc3, Echs1, Eci1, Eci2, Ecm1, Ecpas,
Ecsit, Ect2, Edc3, Edc4, Edem1, Edem2, Edem3, Edf1, Edn1, Edn3, Ednrb, Edrf1, Eea1, Eed, Eef1a1, Eef1akmt1, Eef1akmt2, Eef1akmt3, Eef1akmt4, Eef1b2, Eef1d, Eef1e1, Eef1g, Eef2, Eef2k,
Eef2kmt, Eefsec, Eeig2, Eepd1, Efcab11, Efcab12, Efcab14, Efcab7, Efcab9, Efcc1, Efemp2, Efhb, Efhc1, Efhd1, Efhd2, Efl1, Efna1, Efna5, Efr3a, Efr3b, Eftud2, Egf, Egln2, Egln3, Egr1,
Egr2, Egr3, Ehbp1, Ehd1, Ehd4, Ehf, Ehmt1, Ehmt2, Ei24, Eid1, Eid2b, Eif1, Eif1a, Eif1ad, Eif1ax, Eif1b, Eif2a, Eif2ak2, Eif2ak3, Eif2ak4, Eif2b1, Eif2b2, Eif2b3, Eif2b4, Eif2b5,
Eif2d, Eif2s1, Eif2s2, Eif2s3x, Eif2s3y, Eif3a, Eif3b, Eif3c, Eif3d, Eif3e, Eif3f, Eif3g, Eif3h, Eif3i, Eif3j1, Eif3j2, Eif3k, Eif3l, Eif3m, Eif4a1, Eif4a2, Eif4a3, Eif4b, Eif4e, Eif4e2,
Eif4e3, Eif4ebp1, Eif4ebp2, Eif4enif1, Eif4g1, Eif4g2, Eif4g3, Eif4h, Eif5, Eif5a, Eif5a2, Eif5b, Eif6, Eipr1, Elac1, Elac2, Elapor2, Elavl1, Elavl2, Elavl3, Elavl4, Elf1, Elf2, Elf3, Elf4,
Elfn2, Elk1, Elk3, Elk4, Ell, Ell2, Ell3, Elmo1, Elmo2, Elmod2, Elmod3, Eloa, Elob, Eloc, Elof1, Elovl1, Elovl2, Elovl5, Elovl6, Elovl7, Elp1, Elp2, Elp3, Elp4, Elp5,
Elp6, Emb, Emc1, Emc10, Emc2, Emc3, Emc4, Emc6, Emc7, Emc8, Emc9, Emd, Eme1, Emg1, Emilin1, Emilin2, Eml2, Eml3, Eml4, Eml5, Eml6, Emp1, Emp2, Emp3, Emsy,
Enah, Enc1, Endod1, Endog, Endov, Eng, Engase, Enho, Enkd1, Enkur, Eno1, Eno2, Eno3, Eno4, Enoph1, Enpp1, Enpp2, Enpp4, Enpp5, Ensa, Enthd1, Entpd1, Entpd5, Entpd6, Entpd7,
Entr1, Entrep3, Eny2, Eogt, Ep300, Ep400, Epas1, Epb41, Epb41l1, Epb41l2, Epb41l4b, Epb41l5, Epc1, Epc2, Epdr1, Epg5, Epha2, Epha5, Epha7, Ephb3, Ephx1, Epm2a, Epm2aip1, Epn1, Epn3,
Epo, Epop, Eprs1, Eps15, Eps15l1, Eps8, Eps8l1, Eps8l2, Epsti1, Eral1, Erap1, Erbb3, Erbin, Erc1, Ercc1, Ercc2, Ercc3, Ercc4, Ercc5, Ercc6, Ercc6l, Ercc6l2, Ercc8, Ereg, Erg,
Erg28, Ergic1, Ergic2, Ergic3, Erh, Eri2, Eri3, Erich1, Erich2, Erich3, Erlec1, Erlin1, Erlin2, Ermp1, Ern1, Ero1a, Ero1b, Erp29, Erp44, Errfi1, Esam, Esco1, Esco2, Esd, Esf1,
Espl1, Espn, Esr1, Esrp1, Esrp2, Esrra, Esrrb, Ess2, Esyt1, Esyt2, Esyt3, Etaa1, Etf1, Etfa, Etfb, Etfbkmt, Etfdh, Etfrf1, Etl4, Etnk1, Etnk2, Ets1, Ets2, Etv1, Etv3,
Etv4, Etv5, Etv6, Eva1b, Eva1c, Evi2a, Evi2b, Evi5, Evi5l, Evl, Ewsr1, Exd1, Exd2, Exo1, Exo5, Exoc1, Exoc1l, Exoc2, Exoc3, Exoc3l2, Exoc3l4, Exoc4, Exoc5, Exoc6b, Exoc7,
Exoc8, Exog, Exosc1, Exosc10, Exosc2, Exosc3, Exosc4, Exosc5, Exosc7, Exosc8, Exosc9, Ext1, Ext2, Extl1, Extl2, Extl3, Eya1, Eya2, Eya3, Ezh1, Ezh2, Ezr, F10, F11r, F13a1,
F2r, F2rl1, F2rl2, F3, F8, F8a, Faap100, Faap20, Faap24, Fabp3, Fabp4, Fabp5, Fabp7, Fabp9, Fadd, Fads1, Fads3, Fads6, Faf1, Faf2, Fahd1, Fahd2a, Faim, Faiml, Fam107b,
Fam110a, Fam110b, Fam110c, Fam111a, Fam114a1, Fam114a2, Fam117a, Fam117b, Fam120b, Fam120c, Fam124b, Fam131a, Fam133b, Fam135a, Fam13b, Fam149a, Fam149b, Fam151b, Fam161a, Fam161b, Fam162a, Fam167a, Fam168a, Fam168b, Fam170b,
Fam171a2, Fam174a, Fam174b, Fam174c, Fam185a, Fam186b, Fam187b, Fam193a, Fam193b, Fam204a, Fam20a, Fam20b, Fam20c, Fam216a, Fam217b, Fam219a, Fam219b, Fam220a, Fam221a, Fam221b, Fam222b, Fam227a, Fam227b, Fam229b, Fam234a,
Fam234b, Fam241a, Fam32a, Fam3a, Fam3c, Fam43a, Fam47e, Fam50a, Fam50b, Fam53a, Fam53b, Fam53c, Fam72a, Fam76a, Fam76b, Fam78a, Fam78b, Fam89b, Fam8a1, Fam90a1b, Fam91a1, Fam98a, Fam98b, Fam98c, Fan1,
Fanca, Fancb, Fancc, Fancd2, Fancf, Fancg, Fanci, Fancl, Fancm, Fank1, Fap, Far1, Farp2, Fars2, Farsa, Farsb, Fas, Fasn, Fastk, Fastkd1, Fastkd2, Fastkd3, Fastkd5, Fat1, Fau,
Fbf1, Fbh1, Fbl, Fblim1, Fbp2, Fbrsl1, Fbxl12, Fbxl13, Fbxl14, Fbxl15, Fbxl16, Fbxl17, Fbxl18, Fbxl19, Fbxl2, Fbxl20, Fbxl21, Fbxl3, Fbxl4, Fbxl5, Fbxl6, Fbxl7, Fbxl9, Fbxo10, Fbxo11,
Fbxo17, Fbxo2, Fbxo21, Fbxo22, Fbxo24, Fbxo25, Fbxo27, Fbxo28, Fbxo3, Fbxo30, Fbxo31, Fbxo32, Fbxo33, Fbxo34, Fbxo36, Fbxo38, Fbxo4, Fbxo42, Fbxo43, Fbxo44, Fbxo45, Fbxo46, Fbxo47, Fbxo48, Fbxo5,
Fbxo6, Fbxo7, Fbxo8, Fbxo9, Fbxw10, Fbxw11, Fbxw17, Fbxw2, Fbxw4, Fbxw5, Fbxw7, Fbxw8, Fbxw9, Fcer1g, Fcf1, Fcgbp, Fcgr1, Fcgr2b, Fcgr3, Fcgr4, Fcgrt, Fcho2, Fchsd1, Fchsd2, Fcmr,
Fcrl1, Fcrl2, Fcrl5, Fcrlb, Fdft1, Fdps, Fdx1, Fdx2, Fdxacb1, Fdxr, Fech, Fem1a, Fem1b, Fem1c, Fen1, Fer, Fer1l6, Fermt3, Ferry3, Fes, Fetub, Fez1, Fez2, Ffar4, Fgd2,
Fgd3, Fgd4, Fgd5, Fgd6, Fgf13, Fgf15, Fgf2, Fgf21, Fgf9, Fgfbp3, Fgfr1, Fgfr1op2, Fgfr2, Fgfrl1, Fggy, Fgl2, Fgr, Fh1, Fhad1, Fhdc1, Fhip1b, Fhip2a, Fhip2b, Fhl3, Fhl4,
Fhod1, Fibp, Fig4, Fignl1, Filip1, Filip1l, Fimp1, Fip1l1, Fis1, Fitm2, Fiz1, Fkbp14, Fkbp15, Fkbp1a, Fkbp2, Fkbp3, Fkbp4, Fkbp5, Fkbp7, Fkbpl, Fktn, Flacc1, Flad1, Flcn, Fli1,
Flii, Flna, Flnb, Flot1, Flot2, Flrt2, Flrt3, Flt3, Flt3l, Flt4, Flvcr1, Flvcr2, Flywch1, Flywch2, Fmc1, Fmn1, Fmnl1, Fmnl3, Fmo4, Fmo5, Fmr1, Fn1, Fn3k, Fn3krp, Fnbp1,
Fnbp1l, Fnbp4, Fnd3c2, Fndc10, Fndc3a, Fndc3b, Fndc4, Fndc7, Fnip1, Fnip2, Fnta, Fntb, Focad, Folr1, Folr2, Fos, Fosb, Fosl1, Fosl2, Foxa1, Foxa2, Foxa3, Foxb2, Foxc1, Foxd1,
Foxd2, Foxe1, Foxj1, Foxj2, Foxj3, Foxl2, Foxm1, Foxn2, Foxn3, Foxo1, Foxo3, Foxo6, Foxp1, Foxp2, Foxp3, Foxp4, Foxred1, Foxred2, Foxs1, Fpgs, Fpgt, Fpr-rs3, Fpr1, Fra10ac1, Frat1,
Frat2, Frg1, Frg2f1, Frmd4a, Frmd4b, Frmd6, Frmd8, Frrs1, Frs2, Frs3, Fry, Fryl, Fscn1, Fscn2, Fsip1, Fstl1, Fstl3, Ftdc2, Fth1, Ftl1, Ftl1-ps1, Ftmt, Fto, Ftsj1, Ftsj3,
Fubp1, Fubp3, Fuca1, Fuca2, Fundc1, Fundc2, Fuom, Furin, Fus, Fut1, Fut10, Fut4, Fut7, Fut8, Fuz, Fv1, Fxr1, Fxr2, Fxyd1, Fxyd4, Fxyd5, Fyb1, Fyco1, Fyn, Fyttd1,
Fzd1, Fzd2, Fzd3, Fzd5, Fzd7, Fzr1, G2e3, G3bp1, G3bp2, G6pc3, G6pdx, Gaa, Gab1, Gab2, Gab3, Gabarap, Gabarapl1, Gabarapl2, Gabbr1, Gabpa, Gabpb1, Gabpb2, Gabrb3, Gadd45a, Gadd45b,
Gadd45g, Gadd45gip1, Gak, Gal, Galc, Gale, Galk1, Galk2, Galns, Galnt1, Galnt10, Galnt11, Galnt2, Galnt3, Galnt4, Galnt6, Galnt9, Galr1, Galr3, Galt, Gamt, Gan, Ganab, Ganc, Gapdh,
Gapdhs, Gapt, Gapvd1, Gar1, Garem1, Garin1a, Garin1b, Garin5a, Garnl3, Garre1, Gars1, Gart, Gas2, Gas2l1, Gas2l2, Gas2l3, Gas6, Gas7, Gask1b, Gata2, Gata3, Gata3os, Gatad1, Gatad2a, Gatad2b,
Gatb, Gatc, Gatd1, Gatd3a, Gba1, Gba2, Gbe1, Gbf1, Gbp10, Gbp11, Gbp2, Gbp4, Gbp5, Gbp6, Gbp7, Gbp8, Gbp9, Gbx1, Gbx2, Gca, Gcat, Gcc1, Gcc2, Gcdh, Gcg,
Gch1, Gchfr, Gck, Gckr, Gclc, Gclm, Gcn1, Gcnt1, Gcnt2, Gcnt4, Gcnt7, Gcsh, Gda, Gdap1l1, Gdap2, Gde1, Gdf9, Gdi1, Gdi2, Gdpd1, Gdpd3, Gdpd5, Gdpgp1, Gem, Gemin2,
Gemin4, Gemin5, Gemin6, Gemin7, Gemin8, Gen1, Get1, Get3, Get4, Gfap, Gfm1, Gfm2, Gfod1, Gfod2, Gfpt1, Gfus, Gga1, Gga2, Gga3, Ggact, Ggct, Ggcx, Ggh, Ggn, Ggnbp1,
Ggnbp2, Ggps1, Ggt1, Ggt5, Ggt7, Ggta1, Ghdc, Ghitm, Ghr, Gid4, Gid8, Gigyf1, Gigyf2, Gimap5, Gimap6, Gin1, Ginm1, Gins1, Gins2, Gins3, Gins4, Gipc1, Gipc2, Gipc3, Git1,
Git2, Gja1, Gjc2, Gk, Gk5, Gla, Glb1, Glb1l, Glcci1, Glce, Gle1, Glg1, Gli1, Glipr1, Glipr1l1, Glipr2, Glis2, Glis3, Glmn, Glmp, Glo1, Glod4, Glrp1, Glrx, Glrx2,
Glrx3, Glrx5, Gls, Gls2, Glt1d1, Glt6d2, Glt8d1, Glt8d2, Glud1, Glul, Glyctk, Glyr1, Gm10160, Gm10190, Gm10277, Gm10300, Gm10382, Gm10384, Gm10392, Gm10642, Gm10643, Gm10644, Gm10645, Gm10699, Gm10715,
Gm10717, Gm10718, Gm10719, Gm10720, Gm10722, Gm10762, Gm10778, Gm10797, Gm10800, Gm10801, Gm10845, Gm10941, Gm10961, Gm10964, Gm11037, Gm11042, Gm11110, Gm11146, Gm11168, Gm11175, Gm11733, Gm12258, Gm12353, Gm12830, Gm13090,
Gm13889, Gm14322, Gm14325, Gm14326, Gm14548, Gm15446, Gm16181, Gm16253, Gm17268, Gm17349, Gm17416, Gm19426, Gm19684, Gm20390, Gm20422, Gm20441, Gm20449, Gm20458, Gm20479, Gm20503, Gm20517, Gm20521, Gm20538, Gm20661, Gm20671,
Gm20695, Gm20696, Gm20708, Gm21149, Gm21738, Gm2174, Gm21798, Gm21969, Gm21974, Gm21981, Gm21985, Gm21992, Gm26566, Gm266, Gm2663, Gm26741, Gm26920, Gm26938, Gm26965, Gm27021, Gm27029, Gm28036, Gm28041, Gm28042, Gm28043,
Gm28044, Gm28047, Gm28051, Gm28308, Gm28539, Gm28557, Gm28778, Gm28845, Gm29094, Gm29394, Gm29427, Gm29609, Gm29666, Gm2a, Gm3086, Gm3336, Gm3625, Gm37389, Gm37988, Gm42420, Gm42669, Gm42674, Gm42688, Gm42715, Gm42791,
Gm42878, Gm42957, Gm43302, Gm43518, Gm43552, Gm43720, Gm43738, Gm44503, Gm4491, Gm4861, Gm49342, Gm49486, Gm49948, Gm5113, Gm5134, Gm5150, Gm527, Gm5431, Gm5444, Gm5447, Gm5464, Gm5468, Gm5475, Gm5600, Gm5617,
Gm5901, Gm6034, Gm6569, Gm6658, Gm7008, Gm7247, Gm8113, Gm8220, Gm826, Gm8369, Gm973, Gm9758, Gm9776, Gm9837, Gm9903, Gm9936, Gm9949, Gm9958, Gm9978, Gmcl1, Gmds, Gmeb1, Gmeb2, Gmfb, Gmfg,
Gmnn, Gmppa, Gmppb, Gmpr2, Gmps, Gna11, Gna12, Gna13, Gna14, Gna15, Gnai2, Gnai3, Gnao1, Gnaq, Gnas, Gnat1, Gnat2, Gnat3, Gnaz, Gnb1, Gnb1l, Gnb2, Gnb3, Gnb4, Gne,
Gng12, Gng2, Gng4, Gng7, Gngt2, Gnl1, Gnl2, Gnl3, Gnl3l, Gnmt, Gnpat, Gnpda1, Gnpnat1, Gnptab, Gnptg, Gns, Golga1, Golga2, Golga3, Golga4, Golga5, Golga7, Golgb1, Golim4, Golm1,
Golph3, Golph3l, Golt1a, Golt1b, Gon4l, Gon7, Gopc, Gorab, Gorasp1, Gorasp2, Gosr1, Gosr2, Got1, Got2, Gp6, Gp9, Gpaa1, Gpalpp1, Gpam, Gpank1, Gpat3, Gpat4, Gpatch1, Gpatch11, Gpatch2,
Gpatch2l, Gpatch3, Gpatch4, Gpatch8, Gpbp1, Gpbp1l1, Gpc2, Gpc5, Gpcpd1, Gpd1l, Gpd2, Gphn, Gphr, Gpi1, Gpkow, Gpld1, Gpn1, Gpn2, Gpn3, Gpnmb, Gpr107, Gpr108, Gpr119, Gpr132, Gpr137,
Gpr137b, Gpr137c, Gpr141, Gpr146, Gpr155, Gpr157, Gpr160, Gpr162, Gpr17, Gpr176, Gpr179, Gpr18, Gpr180, Gpr183, Gpr19, Gpr3, Gpr34, Gpr35, Gpr65, Gpr75, Gpr83, Gpr84, Gpr85, Gprasp1, Gprasp3,
Gprc5a, Gprc5c, Gps1, Gps2, Gpsm1, Gpsm2, Gpsm3, Gpt2, Gpx1, Gpx4, Gpx5, Gpx8, Gramd1a, Gramd1b, Gramd2a, Gramd4, Grap, Grap2, Grb10, Grb14, Grb2, Grb7, Grcc10, Greb1, Greb1l,
Grep1, Grhl1, Grhl2, Grhpr, Grid2ip, Grin1, Gripap1, Grk2, Grk3, Grk4, Grk6, Grn, Grpel1, Grpel2, Grsf1, Grtp1, Grwd1, Grxcr1, Gsap, Gsdma2, Gsdmd, Gsdme, Gse1, Gsg1l2, Gsk3a,
Gsk3b, Gskip, Gsn, Gspt1, Gsr, Gss, Gstcd, Gstk1, Gstm1, Gstm4, Gstm5, Gsto1, Gsto2, Gstp1, Gstp3, Gstt1, Gstt2, Gstt3, Gstz1, Gtf2a1, Gtf2a2, Gtf2b, Gtf2e1, Gtf2e2, Gtf2f1,
Gtf2f2, Gtf2h1, Gtf2h2, Gtf2h3, Gtf2h4, Gtf2h5, Gtf2i, Gtf2ird1, Gtf2ird2, Gtf3a, Gtf3c1, Gtf3c2, Gtf3c3, Gtf3c4, Gtf3c5, Gtf3c6, Gtpbp1, Gtpbp10, Gtpbp2, Gtpbp3, Gtpbp4, Gtpbp6, Gtpbp8, Gtse1, Guca2a,
Gucd1, Guf1, Guk1, Gusb, Gvin1, Gxylt1, Gyg1, Gypc, Gys1, Gzf1, Gzme, H13, H1f0, H1f1, H1f10, H1f2, H1f3, H1f4, H1f8, H2-Ab1, H2-D1, H2-DMa, H2-DMb1, H2-DMb2, H2-Eb1,
H2-K1, H2-M1, H2-Ob, H2-Q10, H2-Q4, H2-Q6, H2-Q7, H2-T10, H2-T22, H2-T23, H2-T24, H2-T5, H2ac11, H2ac13, H2ac15, H2ac18, H2ac20, H2ac21, H2ac22, H2ac23, H2ac25, H2ac4, H2ac6, H2ac7, H2ac8,
H2aj, H2ax, H2az1, H2az2, H2bc14, H2bc18, H2bc21, H2bc22, H2bc27, H2bc3, H2bc4, H2bc7, H2bc9, H3-3a, H3c1, H3c2, H4c1, H60b, H6pd, Habp4, Hacd1, Hacd2, Hacd4, Hace1, Hacl1,
Hacl2, Hadh, Hadha, Hadhb, Hagh, Haghl, Hal, Hamp, Hap1, Harbi1, Hars1, Hars2, Haspin, Hat1, Haus1, Haus2, Haus3, Haus4, Haus5, Haus6, Haus8, Havcr2, Hax1, Hbegf, Hbp1,
Hbs1l, Hc, Hcar2, Hccs, Hcfc1, Hcfc1r1, Hcfc2, Hck, Hcls1, Hcn3, Hcn4, Hcrt, Hcrtr1, Hcst, Hdac1, Hdac10, Hdac11, Hdac4, Hdac5, Hdac6, Hdac7, Hdac9, Hdc, Hddc2, Hddc3,
Hdgf, Hdgfl2, Hdhd2, Hdhd3, Hdhd5, Hdlbp, Heatr1, Heatr3, Heatr5a, Heatr5b, Heatr6, Heatr9, Hebp1, Heca, Hectd1, Hectd2, Hectd3, Hectd4, Heg1, Helb, Hells, Helq, Helz, Helz2, Hemk1,
Hemk2, Hepacam2, Heph, Herc1, Herc2, Herc3, Herc4, Herc6, Herpud1, Herpud2, Hes1, Hes2, Hes3, Hes6, Hesx1, Hexa, Hexb, Hexd, Hexim1, Hexim2, Hfe, Hgf, Hgh1, Hgs, Hgsnat,
Hhat, Hhex, Hibadh, Hibch, Hic2, Hid1, Hif1a, Hif1an, Higd1a, Higd2a, Hikeshi, Hilpda, Hinfp, Hint1, Hint2, Hint3, Hip1, Hip1r, Hipk1, Hipk2, Hipk3, Hipk4, Hira, Hirip3, Hist1h2ap,
Hivep1, Hivep2, Hivep3, Hjurp, Hk1, Hk2, Hk3, Hlcs, Hlf, Hltf, Hlx, Hmbox1, Hmbs, Hmces, Hmcn1, Hmcn2, Hmg20a, Hmg20b, Hmga1, Hmga2, Hmgb1, Hmgb2, Hmgb3, Hmgcl, Hmgcr,
Hmgcs1, Hmgn1, Hmgn2, Hmgn5, Hmgxb3, Hmgxb4, Hmmr, Hmox1, Hmox2, Hmx3, Hnf1b, Hnf4a, Hnrnpa0, Hnrnpa1, Hnrnpa2b1, Hnrnpa3, Hnrnpab, Hnrnpc, Hnrnpd, Hnrnpdl, Hnrnpf, Hnrnph1, Hnrnph2, Hnrnph3, Hnrnpk,
Hnrnpl, Hnrnpll, Hnrnpm, Hnrnpr, Hnrnpu, Hnrnpul1, Hnrnpul2, Hoatz, Hoga1, Homer1, Homer3, Homez, Hook1, Hook2, Hook3, Hopx, Hormad2, Hoxa1, Hoxa10, Hoxa3, Hoxa4, Hoxa5, Hoxa7, Hoxa9, Hoxb5,
Hoxb6, Hoxb7, Hoxb8, Hoxb9, Hoxc10, Hoxc4, Hoxc5, Hoxd1, Hoxd8, Hp, Hp1bp3, Hpcal1, Hpdl, Hpf1, Hpgds, Hpn, Hprt1, Hps1, Hps3, Hps4, Hps5, Hps6, Hpse, Hras, Hrh1,
Hrh3, Hrk, Hrob, Hs1bp3, Hs2st1, Hs3st3a1, Hs6st1, Hsbp1, Hscb, Hsd11b1, Hsd17b10, Hsd17b11, Hsd17b12, Hsd17b13, Hsd17b14, Hsd17b4, Hsd17b7, Hsd17b8, Hsd3b3, Hsd3b7, Hsdl1, Hsdl2, Hsf1, Hsf2, Hsf2bp,
Hsf4, Hsp90aa1, Hsp90ab1, Hsp90b1, Hspa13, Hspa14, Hspa1a, Hspa1b, Hspa1l, Hspa2, Hspa4, Hspa5, Hspa8, Hspa9, Hspb1, Hspb2, Hspb6, Hspb7, Hspb9, Hspbap1, Hspbp1, Hspd1, Hspe1, Hsph1, Htatsf1,
Htr2a, Htr2b, Htra1, Htra2, Htra4, Hus1, Huwe1, Hvcn1, Hyal1, Hyal2, Hyal3, Hycc1, Hycc2, Hyi, Hykk, Hyls1, Hyou1, Hypk, Iah1, Iars1, Iba57, Ibtk, Ica1, Ica1l, Icam1,
Icam2, Icam5, Ice1, Ice2, Icmt, Icosl, Id1, Id2, Id3, Ide, Idh1, Idh2, Idh3a, Idh3b, Idh3g, Idi1, Idnk, Ido2, Ids, Idua, Ier2, Ier3, Ier3ip1, Ier5, Ier5l,
Iffo1, Iffo2, Ifi203, Ifi204, Ifi205, Ifi206, Ifi207, Ifi208, Ifi209, Ifi211, Ifi213, Ifi27, Ifi27l2a, Ifi30, Ifi35, Ifi44, Ifi47, Ifih1, Ifit1, Ifit1bl1, Ifit1bl2, Ifit2, Ifit3, Ifit3b, Ifitm10,
Ifitm2, Ifitm3, Ifitm5, Ifitm6, Ifitm7, Ifnar1, Ifnar2, Ifnb1, Ifngr1, Ifngr2, Ifrd1, Ifrd2, Ift122, Ift140, Ift172, Ift20, Ift22, Ift25, Ift27, Ift38, Ift43, Ift46, Ift52, Ift54, Ift56,
Ift57, Ift70a1, Ift70b, Ift74, Ift80, Ift81, Ift88, Iftap, Igbp1, Igbp1b, Igf1, Igf1r, Igf2bp2, Igf2r, Igfbp4, Igfbp6, Igfbp7, Ighd, Ighmbp2, Ighv1-15, Ighv1-54, Ighv1-78, Ighv2-9-1, Ighv3-8, Ighv6-3,
Igkv1-88, Igkv4-92, Igkv5-37, Igkv5-43, Igkv6-13, Iglj4, Igsf10, Igsf11, Igsf5, Igsf6, Igsf8, Igsf9, Igtp, Iigp1c, Ik, Ikbip, Ikbkb, Ikbke, Ikbkg, Ikzf2, Ikzf3, Ikzf5, Il10, Il10ra, Il10rb,
Il11ra1, Il12a, Il12b, Il12rb1, Il12rb2, Il13ra1, Il15, Il15ra, Il16, Il17ra, Il17rb, Il17rd, Il18bp, Il18rap, Il19, Il1a, Il1b, Il1r1, Il1r2, Il1rap, Il1rl1, Il1rl2, Il1rn, Il21r, Il23a,
Il23r, Il27, Il27ra, Il2ra, Il2rg, Il33, Il36a, Il3ra, Il4, Il4i1, Il4ra, Il6, Il6ra, Il6st, Il7, Il7r, Ildr1, Ilf2, Ilf3, Ilk, Ilkap, Ilrun, Immp1l, Immp2l, Immt,
Imp3, Imp4, Impa1, Impa2, Impact, Impdh1, Impdh2, Impg2, Inafm2, Inava, Inca1, Incenp, Inf2, Ing1, Ing2, Ing3, Ing4, Ing5, Inhba, Inhca, Inip, Inka1, Inka2, Ino80, Ino80b,
Ino80c, Ino80d, Ino80e, Inpp1, Inpp4a, Inpp4b, Inpp5a, Inpp5b, Inpp5d, Inpp5e, Inpp5f, Inpp5j, Inpp5k, Inppl1, Insc, Insig1, Insig2, Insl6, Insr, Ints1, Ints10, Ints11, Ints12, Ints13, Ints14,
Ints2, Ints3, Ints4, Ints5, Ints6, Ints6l, Ints7, Ints8, Ints9, Intu, Invs, Ip6k1, Ip6k2, Ipcef1, Ipmk, Ipo11, Ipo13, Ipo4, Ipo5, Ipo7, Ipo8, Ipo9, Ipp, Ippk, Iqcb1,
Iqcc, Iqce, Iqcf1, Iqcg, Iqch, Iqck, Iqgap1, Iqgap2, Iqgap3, Iqsec1, Iqsec2, Irag2, Irak1, Irak1bp1, Irak2, Irak3, Irak4, Ireb2, Irf1, Irf2, Irf2bp1, Irf2bp2, Irf2bpl, Irf3, Irf4,
Irf5, Irf6, Irf7, Irf8, Irf9, Irgm1, Irgm2, Irgq, Irs2, Isca1, Isca2, Iscu, Isg15, Isg20, Isg20l2, Isl2, Islr2, Ism2, Isoc1, Isoc2a, Isoc2b, Ist1, Isy1, Isyna1, Itch,
Itfg1, Itfg2, Itga1, Itga2b, Itga4, Itga5, Itga6, Itgal, Itgam, Itgav, Itgax, Itgb1, Itgb1bp1, Itgb1bp2, Itgb2, Itgb3bp, Itgb4, Itgb5, Itgb7, Itgb8, Itih1, Itih4, Itih5, Itm2b, Itm2c,
Itpa, Itpk1, Itpka, Itpkb, Itpkc, Itpr1, Itpr2, Itpr3, Itprid2, Itprip, Itpripl1, Itpripl2, Itsn1, Itsn2, Ivd, Ivl, Ivns1abp, Iws1, Iyd, Izumo1, Izumo3, Izumo4, Jade1, Jade2, Jade3,
Jag1, Jagn1, Jak1, Jak2, Jak3, Jakmip1, Jaml, Jarid2, Jazf1, Jdp2, Jkamp, Jmjd1c, Jmjd4, Jmjd6, Jmjd7, Jmjd8, Jmy, Josd1, Josd2, Jph1, Jph4, Jpt1, Jpt2, Jrk, Jtb,
Jun, Junb, Jund, Jup, Kalrn, Kank3, Kank4, Kansl1, Kansl1l, Kansl2, Kansl3, Kantr, Kars1, Kash5, Kat14, Kat2a, Kat2b, Kat5, Kat6a, Kat6b, Kat7, Kat8, Katna1, Katnal1, Katnal2,
Katnb1, Katnbl1, Katnip, Kazald1, Kazn, Kbtbd13, Kbtbd2, Kbtbd3, Kbtbd4, Kbtbd6, Kbtbd7, Kbtbd8, Kcmf1, Kcna3, Kcna7, Kcnab1, Kcnab2, Kcnab3, Kcnd1, Kcne3, Kcnh4, Kcnj1, Kcnj16, Kcnj2, Kcnj9,
Kcnk10, Kcnk12, Kcnk13, Kcnk6, Kcnk7, Kcnn2, Kcnn4, Kcnq1, Kcnq3, Kcnt1, Kcnt2, Kcnu1, Kcp, Kctd1, Kctd10, Kctd12, Kctd13, Kctd14, Kctd15, Kctd18, Kctd2, Kctd20, Kctd3, Kctd4, Kctd5,
Kctd6, Kctd7, Kctd9, Kdelr1, Kdelr2, Kdelr3, Kdg4, Kdm1a, Kdm1b, Kdm2b, Kdm3a, Kdm3b, Kdm4a, Kdm4b, Kdm4c, Kdm4d, Kdm5a, Kdm5b, Kdm5c, Kdm6a, Kdm6b, Kdm7a, Kdm8, Kdr, Kdsr,
Keap1, Khdc4, Khdrbs1, Khk, Khnyn, Khsrp, Kiaa0100, Kiaa0895, Kiaa1522, Kidins220, Kif11, Kif13a, Kif13b, Kif14, Kif15, Kif16b, Kif17, Kif18a, Kif18b, Kif19a, Kif1a, Kif1b, Kif1c, Kif20a, Kif20b,
Kif21b, Kif22, Kif23, Kif24, Kif2a, Kif2c, Kif3a, Kif3b, Kif3c, Kif4, Kif5b, Kif5c, Kif7, Kif9, Kifap3, Kifbp, Kifc1, Kifc2, Kifc3, Kifc5b, Kin, Kiss1, Kiss1r, Kit, Kiz,
Klc1, Klc2, Klc3, Klc4, Klf10, Klf11, Klf13, Klf16, Klf2, Klf3, Klf4, Klf7, Klf9, Klhdc1, Klhdc10, Klhdc2, Klhdc3, Klhdc4, Klhdc7a, Klhdc7b, Klhdc8a, Klhdc8b, Klhl10, Klhl11, Klhl12,
Klhl15, Klhl17, Klhl18, Klhl20, Klhl21, Klhl22, Klhl24, Klhl25, Klhl26, Klhl28, Klhl3, Klhl33, Klhl35, Klhl36, Klhl38, Klhl41, Klhl42, Klhl6, Klhl7, Klhl8, Klhl9, Klk1b1, Klk1b11, Klk1b8, Klk4,
Klk9, Klra1, Klra17, Klra2, Klra3, Klrb1b, Klrb1c, Klrd1, Klri2, Klrk1, Kmo, Kmt2a, Kmt2b, Kmt2d, Kmt2e, Kmt5a, Kmt5c, Knl1, Knop1, Knstrn, Kntc1, Kpna1, Kpna2, Kpna3, Kpna4,
Kpna6, Kpna7, Kpnb1, Kptn, Krabd3, Kras, Krcc1, Kremen1, Kri1, Krit1, Krr1, Krt15, Krt16, Krt2, Krt6a, Krt75, Krt80, Krt83, Krt86, Krt87, Krtap12-21, Krtap16-1, Krtap17-1, Krtap2-22, Krtap5-4,
Krtap6-2, Krtcap2, Ksr1, Kti12, Ktn1, Kxd1, Ky, Kyat1, Kyat3, Kynu, L1cam, L2hgdh, L3hypdh, L3mbtl1, L3mbtl2, L3mbtl3, Lacc1, Lactb, Lactb2, Lad1, Lag3, Lair1, Lama2, Lama3, Lamb3,
Lamc1, Lamc2, Lamc3, Lamp1, Lamp2, Lamtor1, Lamtor2, Lamtor3, Lamtor4, Lamtor5, Lancl1, Lancl2, Lap3, Laptm4a, Laptm4b, Laptm5, Large1, Large2, Larp1, Larp1b, Larp4, Larp4b, Larp7, Lars1, Lars2,
Las1l, Lasp1, Lat, Lat2, Lats1, Lats2, Layn, Lbh, Lbhd1, Lbr, Lbx1, Lbx2, Lca5, Lca5l, Lce1f, Lck, Lclat1, Lcmt1, Lcmt2, Lcn2, Lcn5, Lcn6, Lcn8, Lcor, Lcorl,
Lcp1, Lcp2, Ldaf1, Ldah, Ldb1, Ldha, Ldhb, Ldhd, Ldlr, Ldlrad3, Ldlrap1, Lefty2, Lekr1, Lemd2, Lemd3, Lenep, Leng1, Leng8, Leng9, Leo1, Leprot, Leprotl1, Letm1, Letm2, Letmd1,
Lfng, Lgals1, Lgals3, Lgals3bp, Lgals4, Lgals7, Lgals8, Lgals9, Lgalsl, Lgi2, Lgi4, Lgmn, Lgr4, Lgr6, Lhfpl2, Lhpp, Lhx1, Lhx2, Lhx6, Lias, Lif, Lig1, Lig3, Lig4, Lilra6,
Lilrb4a, Lilrb4b, Lima1, Limch1, Limd2, Limk1, Limk2, Lims1, Lin37, Lin52, Lin54, Lin7b, Lin7c, Lin9, Lins1, Lipa, Lipe, Lipg, Liph, Lipn, Lipo3, Lipt1, Litaf, Lix1, Lix1l,
Llgl1, Llgl2, Llph, Lman1, Lman2, Lman2l, Lmbr1, Lmbr1l, Lmbrd1, Lmbrd2, Lmf1, Lmf2, Lmln, Lmna, Lmnb1, Lmnb2, Lmo2, Lmo3, Lmo4, Lmo7, Lmod3, Lmtk2, Lnpep, Lnpk, Lnx2,
Lonp1, Lonp2, Lonrf1, Lonrf3, Loricrin, Lox, Loxhd1, Loxl3, Lpar1, Lpar2, Lpar5, Lpar6, Lpcat1, Lpcat2, Lpcat3, Lpcat4, Lpgat1, Lpin1, Lpin2, Lpin3, Lpl, Lpp, Lpxn, Lrat, Lratd2,
Lrch1, Lrch3, Lrch4, Lrfn3, Lrguk, Lrif1, Lrig1, Lrig2, Lrig3, Lrmda, Lrp1, Lrp10, Lrp11, Lrp12, Lrp4, Lrp6, Lrp8, Lrpap1, Lrpprc, Lrr1, Lrrc1, Lrrc10b, Lrrc14, Lrrc15, Lrrc17,
Lrrc20, Lrrc24, Lrrc25, Lrrc27, Lrrc28, Lrrc39, Lrrc40, Lrrc41, Lrrc42, Lrrc45, Lrrc46, Lrrc47, Lrrc49, Lrrc51, Lrrc55, Lrrc56, Lrrc57, Lrrc58, Lrrc59, Lrrc61, Lrrc63, Lrrc66, Lrrc73, Lrrc74b, Lrrc75a,
Lrrc8a, Lrrc8b, Lrrc8c, Lrrc8d, Lrrc8e, Lrrcc1, Lrrfip1, Lrrfip2, Lrriq3, Lrrk1, Lrrk2, Lrrn3, Lrrn4cl, Lrrtm2, Lrrtm4, Lrsam1, Lrtm2, Lrwd1, Lsg1, Lsm1, Lsm10, Lsm11, Lsm12, Lsm14a, Lsm14b,
Lsm2, Lsm3, Lsm4, Lsm5, Lsm6, Lsm7, Lsm8, Lsp1, Lsr, Lss, Lst1, Lta4h, Ltbp1, Ltbp2, Ltbp4, Ltbr, Ltc4s, Ltf, Ltk, Ltn1, LTO1, Ltv1, Luc7l, Luc7l2, Luc7l3,
Luzp1, Lvrn, Lxn, Ly6a, Ly6c1, Ly6e, Ly6g6c, Ly6g6d, Ly6g6g, Ly9, Ly96, Lyar, Lyl1, Lyn, Lypd8l, Lypla1, Lypla2, Lyplal1, Lyrm1, Lyrm2, Lyrm4, Lyrm7, Lyrm9, Lyset, Lysmd1,
Lysmd2, Lysmd3, Lysmd4, Lyst, Lyve1, Lyz2, Lyzl4, Lzic, Lztfl1, Lztr1, Lzts2, Lzts3, M1ap, M6pr, Mab21l3, Macf1, Macir, Maco1, Macrod1, Macrod2, Macroh2a1, Mad1l1, Mad2l1, Mad2l1bp, Mad2l2,
Madd, Maea, Maf, Maf1, Mafa, Mafb, Maff, Mafg, Mafk, Mageb3, Maged1, Magi1, Magi2, Magi3, Magoh, Magohb, Magt1, Maip1, Mak, Mak16, Mal2, Malsu1, Malt1, Mamdc4, Maml1,
Maml2, Maml3, Mamld1, Man1a, Man1a2, Man1b1, Man1c1, Man2a1, Man2a2, Man2b1, Man2b2, Man2c1, Manba, Manbal, Manea, Manf, Maoa, Map10, Map1a, Map1b, Map1lc3a, Map1lc3b, Map1s, Map2, Map2k1,
Map2k2, Map2k3, Map2k4, Map2k5, Map2k6, Map2k7, Map3k1, Map3k10, Map3k11, Map3k12, Map3k14, Map3k15, Map3k2, Map3k20, Map3k21, Map3k3, Map3k4, Map3k5, Map3k6, Map3k7, Map3k8, Map3k9, Map4, Map4k1, Map4k2,
Map4k3, Map4k4, Map4k5, Map6, Map6d1, Map7, Map7d1, Map9, Mapda, Mapk1, Mapk11, Mapk14, Mapk15, Mapk1ip1, Mapk1ip1l, Mapk3, Mapk6, Mapk7, Mapk8, Mapk8ip3, Mapk9, Mapkap1, Mapkapk2, Mapkapk3, Mapkapk5,
Mapkbp1, Mapre1, Mapre2, Mapre3, Mapt, Marchf1, Marchf10, Marchf2, Marchf3, Marchf5, Marchf6, Marchf7, Marchf8, Marcks, Marcksl1, Marco, Marf1, Mark2, Mark3, Mars1, Mars2, Marveld1, Mas1, Maskbp3, Mast1,
Mast2, Mast3, Mast4, Mastl, Mat2a, Mat2b, Matcap1, Matk, Matn3, Matr3, Mau2, Mavs, Max, Mbd2, Mbd3, Mbd4, Mbd5, Mbd6, Mbip, Mblac2, Mbnl1, Mbnl2, Mbnl3, Mboat1, Mboat2,
Mboat7, Mbtd1, Mbtps1, Mbtps2, Mc1r, Mc5r, Mcam, Mcat, Mcc, Mccc1, Mccc2, Mcee, Mcemp1, Mcf2l, Mcfd2, Mcl1, Mcm10, Mcm2, Mcm3, Mcm3ap, Mcm4, Mcm6, Mcm7, Mcm8, Mcm9,
Mcmbp, Mcoln1, Mcoln2, Mcoln3, Mcph1, Mcrip1, Mcrip2, Mcrs1, Mctp1, Mctp2, Mcts1, Mcts2, Mcub, Mcur1, Mdc1, Mdfic, Mdga1, Mdh1, Mdh1b, Mdh2, Mdm2, Mdm4, Mdn1, Mdp1, Me1,
Me2, Mea1, Meaf6, Meak7, Mecp2, Mecr, Med1, Med10, Med12, Med13, Med13l, Med14, Med16, Med17, Med18, Med19, Med20, Med21, Med22, Med24, Med25, Med26, Med27, Med28, Med29,
Med30, Med31, Med4, Med6, Med7, Med8, Med9, Mef2a, Mef2c, Mef2d, Mefv, Megf10, Megf11, Megf8, Megf9, Meig1, Meis1, Meis2, Meis3, Memo1, Men1, Mepce, Mertk, Mesd, Met,
Metap1, Metap1d, Metap2, Metrn, Metrnl, Mettl1, Mettl13, Mettl14, Mettl15, Mettl16, Mettl17, Mettl18, Mettl2, Mettl21a, Mettl21e, Mettl22, Mettl23, Mettl25, Mettl25b, Mettl26, Mettl27, Mettl28, Mettl3, Mettl4, Mettl5,
Mettl8, Mettl9, Mex3a, Mex3b, Mex3c, Mex3d, Mfap1a, Mfap1b, Mfap3, Mfap3l, Mff, Mfge8, Mfhas1, Mfn1, Mfn2, Mfng, Mfrp, Mfsd1, Mfsd11, Mfsd12, Mfsd2a, Mfsd2b, Mfsd6, Mfsd6l, Mfsd8,
Mga, Mgam, Mgarp, Mgat1, Mgat2, Mgat4a, Mgat4b, Mgat4c, Mgl2, Mgme1, Mgmt, Mgst1, Mgst2, Mgst3, Mia2, Mia3, Mib1, Mib2, Mical1, Mical2, Micall1, Micall2, Micos10, Micos13, Micu1,
Micu2, Micu3, Mid1, Mid1ip1, Mideas, Midn, Mief1, Mief2, Mien1, Mier1, Mier2, Mif, Mif4gd, Miga1, Miga2, Miip, Milr1, Mims1, Mims2, Minar2, Mindy1, Mindy2, Mindy3, Mindy4, Mink1,
Minpp1, Mios, Mipep, Mipol1, Mis12, Mis18a, Mis18bp1, Misfa, Misp3, Mitd1, Mitf, Mix23, Mki67, Mkks, Mkln1, Mknk1, Mknk2, Mkrn1, Mkrn2, Mkrn2os, Mks1, Mlec, Mlf1, Mlf2, Mlh1

Transcription factor: Atf3 (activating transcription factor 3)
